Influenza A virus (A/goose/Guangdong/1/1996(H5N1)) hemagglutinin (gene: HA)
Homo sapiens, Enrichr library Virus-Host PPI P-HIPSTer 2020

Set type: human proteins that interact, or are predicted to interact, with a virus or viral protein
Resource: http://phipster.org/

Genes (118):
- APP (amyloid beta precursor protein)
- ATM (ATM serine/threonine kinase)
- B2M (beta-2-microglobulin)
- BAG3 (BAG cochaperone 3)
- BAIAP2 (BAR/IMD domain containing adaptor protein 2)
- BAIAP2L1 (BAR/IMD domain containing adaptor protein 2 like 1)
- BAIAP2L2 (BAR/IMD domain containing adaptor protein 2 like 2)
- BICC1 (BicC family RNA binding protein 1)
- BRCA1 (BRCA1 DNA repair associated)
- CAPN1 (calpain 1)
- CASP8 (caspase 8)
- CD101 (CD101 molecule)
- CD226 (CD226 molecule)
- CD244 (CD244 molecule)
- CD4 (CD4 molecule)
- CD7 (CD7 molecule)
- CD8A (CD8 subunit alpha)
- CD8B (CD8 subunit beta)
- CD96 (CD96 molecule)
- CDK2 (cyclin dependent kinase 2)
- CSNK2A1 (casein kinase 2 alpha 1)
- CTLA4 (cytotoxic T-lymphocyte associated protein 4)
- CTNNB1 (catenin beta 1)
- CUL3 (cullin 3)
- DDX43 (DEAD-box helicase 43)
- DDX53 (DEAD-box helicase 53)
- DIABLO (diablo IAP-binding mitochondrial protein)
- DPPA5 (developmental pluripotency associated 5)
- ELAVL1 (ELAV like RNA binding protein 1)
- EP300 (EP300 lysine acetyltransferase)
- ESR1 (estrogen receptor 1)
- FCHO2 (FCH and mu domain containing endocytic adaptor 2)
- FN1 (fibronectin 1)
- FUBP1 (far upstream element binding protein 1)
- FXR2 (FMR1 autosomal homolog 2)
- GBP2 (guanylate binding protein 2)
- GBP4 (guanylate binding protein 4)
- GBP6 (guanylate binding protein family member 6)
- GPA33 (glycoprotein A33)
- GRB2 (growth factor receptor bound protein 2)
- GSK3B (glycogen synthase kinase 3 beta)
- HAPLN1 (hyaluronan and proteoglycan link protein 1)
- HAPLN2 (hyaluronan and proteoglycan link protein 2)
- HDLBP (high density lipoprotein binding protein)
- HMCN1 (hemicentin 1)
- HNRNPK (heterogeneous nuclear ribonucleoprotein K)
- HSPA4 (heat shock protein family A (Hsp70) member 4)
- ICOS (inducible T cell costimulator)
- IGF2BP1 (insulin like growth factor 2 mRNA binding protein 1)
- IGF2BP2 (insulin like growth factor 2 mRNA binding protein 2)
- IGF2BP3 (insulin like growth factor 2 mRNA binding protein 3)
- IGSF3 (immunoglobulin superfamily member 3)
- IGSF6 (immunoglobulin superfamily member 6)
- IGSF8 (immunoglobulin superfamily member 8)
- IGSF9 (immunoglobulin superfamily member 9)
- JAML (junction adhesion molecule like)
- KHSRP (KH-type splicing regulatory protein)
- KIR3DS1 (killer cell immunoglobulin like receptor, three Ig domains and short cytoplasmic tail 1)
- KRR1 (KRR1 small subunit processome component)
- LILRB1 (leukocyte immunoglobulin like receptor B1)
- LILRB2 (leukocyte immunoglobulin like receptor B2)
- MEX3D (mex-3 RNA binding family member D)
- MPZ (myelin protein zero)
- MPZL1 (myelin protein zero like 1)
- MPZL3 (myelin protein zero like 3)
- MTA2 (metastasis associated 1 family member 2)
- MXRA8 (matrix remodeling associated 8)
- MYBPC2 (myosin binding protein C2)
- NCAN (neurocan)
- NCOR2 (nuclear receptor corepressor 2)
- NOVA2 (NOVA alternative splicing regulator 2)
- NPM1 (nucleophosmin 1)
- OOEP (oocyte expressed protein)
- PARP14 (poly(ADP-ribose) polymerase family member 14)
- PCBP1 (poly(rC) binding protein 1)
- PCBP2 (poly(rC) binding protein 2)
- PDCD1 (programmed cell death 1)
- PFAS (phosphoribosylformylglycinamidine synthase)
- PIK3R1 (phosphoinositide-3-kinase regulatory subunit 1)
- PILRB (paired immunoglobin like type 2 receptor beta)
- PNO1 (partner of NOB1 homolog)
- Q6P2N6
- RB1 (RB transcriptional corepressor 1)
- RBL1 (RB transcriptional corepressor like 1)
- RBL2 (RB transcriptional corepressor like 2)
- SCN2B (sodium voltage-gated channel beta subunit 2)
- SCN3B (sodium voltage-gated channel beta subunit 3)
- SFN (stratifin)
- SIRPA (signal regulatory protein alpha)
- SIRPB1 (signal regulatory protein beta 1)
- SIRPB2 (signal regulatory protein beta 2)
- SIRT1 (sirtuin 1)
- SRC (SRC proto-oncogene, non-receptor tyrosine kinase)
- STAT1 (signal transducer and activator of transcription 1)
- STAT3 (signal transducer and activator of transcription 3)
- STMN4 (stathmin 4)
- STX2 (syntaxin 2)
- SYNC (syncoilin, intermediate filament protein)
- TBP (TATA-box binding protein)
- TDRKH (tudor and KH domain containing)
- TPM4 (tropomyosin 4)
- TREM2 (triggering receptor expressed on myeloid cells 2)
- TRGV3 (T cell receptor gamma variable 3)
- TRIB3 (tribbles pseudokinase 3)
- TRIM28 (tripartite motif containing 28)
- TTN (titin)
- VARS1 (valyl-tRNA synthetase 1)
- VCAM1 (vascular cell adhesion molecule 1)
- VPREB3 (V-set pre-B cell surrogate light chain 3)
- VSIG10 (V-set and immunoglobulin domain containing 10)
- VSTM2B (V-set and transmembrane domain containing 2B)
- VSTM4 (V-set and transmembrane domain containing 4)
- YWHAB (tyrosine 3-monooxygenase/tryptophan 5-monooxygenase activation protein beta)
- YWHAE (tyrosine 3-monooxygenase/tryptophan 5-monooxygenase activation protein epsilon)
- YWHAG (tyrosine 3-monooxygenase/tryptophan 5-monooxygenase activation protein gamma)
- YWHAH (tyrosine 3-monooxygenase/tryptophan 5-monooxygenase activation protein eta)
- YWHAQ (tyrosine 3-monooxygenase/tryptophan 5-monooxygenase activation protein theta)
- YWHAZ (tyrosine 3-monooxygenase/tryptophan 5-monooxygenase activation protein zeta)
